Organism: Mus musculus
Source: TFLink, small- and large-scale evidence

Targets (1):
Scnn1a

Transcription factor: Dot1l (DOT1 like histone lysine methyltransferase)
